CA8
Caenorhabditis elegans, Alliance of Genome Resources curated wild-type expression

Male specific cell in ventral cord, neuron-like but lacks synapses.

Identifier: WBbt:0006853
Parent terms: is a CA neuron

Genes expressed here (3):
- cho-1 (High-affinity choline transporter 1): (Nematoda Life Stage, in situ reporter) PMID:26705699
- ida-1 (Receptor-type tyrosine-protein phosphatase-like ida-1): (Nematoda Life Stage, in situ reporter) PMID:11086294
- unc-17 (Vesicular acetylcholine transporter unc-17): (Nematoda Life Stage, in situ reporter) PMID:26705699
